# Stat2

Organism: Mus musculus (genes given as human orthologs)
Source: Harmonizome dataset JASPAR Predicted Mouse Transcription Factor Targets 2025
Set type: transcription factor
Association: target gene-transcription factor associations predicted using known transcription factor binding site motifs
Measurement: association by computational motif search

signal transducer and activator of transcription 2, 113kDa. The protein encoded by this gene is a member of the STAT protein family. In response to cytokines and growth factors, STAT family members are phosphorylated by the receptor associated kinases, and then form homo- or heterodimers that translocate to the cell nucleus where they act as transcription activators. In response to interferon (IFN), this protein forms a complex with STAT1 and IFN regulatory factor family protein p48 (ISGF3G), in which this protein acts as a transactivator, but lacks the ability to bind DNA directly. Transcription adaptor P300/CBP (EP300/CREBBP) has been shown to interact specifically with this protein, which is thought to be involved in the process of blocking IFN-alpha response by adenovirus. Multiple transcript variants encoding different isoforms have been found for this gene. [provided by RefSeq, Mar 2010] (NCBI Entrez Gene Database, 6773)

Genes (2500):
SYCP3, SPIN2B, PRAMEF7, VN1R5, ZNF34, OR8K3, OR4C15, DEFA6, OR5P2, PRL, IFNA7, H2AL3, CLDN34, EIF1AY, TAS2R14, OR5B3, OR8G5, MRGPRX1, CWC22, OAS1, ALYREF, AADACL4, CSTA, OR2AG2, SPOP,
CHIA, OR2T5, SH3BP2, TNFRSF10D, TSC22D4, OR4B1, ZNF429, FAM9B, RHCE, OR4A16, TRIM43B, SIRPB1, GBP6, SSX4B, OR10A3, SLU7, PGAM4, IMMT, HSPB1, OBI1, KLRC1, PCDHB5, PRSS2, CES1, ZNF233,
BRK1, SULT2A1, SOAT1, CEP250, HSD3B1, SLCO1A2, OR10AG1, OR14C36, OR14A2, TTLL9, TFF2, OPCML, TRAM1, FRAT1, ILF2, STAG2, KRTAP4-5, MIGA2, MRLN, OR6C6, VWF, COL28A1, SNUPN, PLA2G15, MAGEA10,
OR10G9, AMBRA1, SPTA1, STX11, POLG2, RPL38, SERPINA3, PI16, WDR24, PDZD2, DNMT1, MCM7, TRPV2, PCDHB4, HAVCR1, PCNX4, PPP6R2, AKR1B10, ZNF775, ATG2A, NUPR1, OR7D4, NXT2, NANOS2, PPP1R2B,
MNDA, ACOD1, RPTOR, TAS2R10, FPR2, PJA1, GPRC5D, TRIM38, KHDC1L, CCDC93, CDC25A, SERPINB9, ADAMTS4, DOT1L, ATG16L1, PGLYRP3, VHL, UBXN1, GZMB, ZNF83, FBXW12, TRIM5, TMPRSS4, CYP4F12, KRT222,
TOR1AIP2, SMCO1, RIMBP3C, RMC1, KRTAP10-11, H4C15, RETNLB, TACR3, SERTAD1, OR5H15, DHRS7, RBMY1D, KLK1, ANKRD23, TRIM6-TRIM34, ELAVL2, PFDN1, RACK1, C3AR1, ZNF845, PALM2AKAP2, OR7E24, CLEC2D, AKT2, CCNB3,
DNTTIP2, RNASE3, SFXN1, SLC39A2, PIF1, RNGTT, CENPP, LRRC3C, CLN8, USP32, MSANTD5, PLEKHG1, RIMOC1, CELA3A, EPC1, FBXW9, OR56A4, RERE, OR52J3, LCLAT1, OR5L1, ROBO2, CYP2A7, RRM1, OR7G2,
MAGT1, CXXC4, GEMIN2, GARIN2, MAP2K6, USP15, HLX, OR5T2, HDAC4, GADD45GIP1, ABHD16A, KRTAP4-3, OR5AN1, TSPAN12, CCDC200, OR8H3, TECTA, GTF2A1, LY6S, CNNM4, USP1, DMTF1, SARM1, LGI4, OR2AJ1,
EIF4A3, KIR2DL4, CALN1, BCL6, ACTR8, METTL27, DCLRE1A, NHLRC2, OCEL1, SRSF5, OR4F17, HAO1, RPGRIP1, SLC48A1, ZKSCAN4, SF3B2, DTWD2, RCAN2, ZFP30, EDARADD, OGT, HAUS5, H2BW1, COQ4, GLB1,
MAD2L1, SLC35D2, METTL22, RNF17, UBALD1, MAEA, FBXO30, CNOT6, CFDP1, YJU2, SMIM7, OR5D18, FASTKD4, SLC1A1, SPAG6, PPARGC1A, GNB1L, SHC3, ZNHIT6, CAV1, CD24, CLTRN, DSCAM, NOP16, CIMIP3,
RC3H1, TMPPE, PWWP3B, SLC22A9, MTIF3, UBA7, HVCN1, SLC35B1, HEATR5B, GPATCH11, SPCS2, DPY19L2, MTMR6, TMBIM4, TTYH2, ASCC1, SPINK9, SLC30A3, TMEM106B, RPS6KA5, APOL3, GADD45G, OR8D1, RORA, COX15,
CUTC, MSTN, TAF5, ZFP36, RTN3, CNOT6L, UTP14C, CDKAL1, CCL7, PCDHGA10, ARRB2, KIAA1755, RAD51, SLC30A7, NEK8, TLCD1, TMEM39A, CCDC106, ZNF865, P2RX7, PRKAA1, PLSCR1, RHBDD2, ITGAL, ELK4,
MGST1, GPR85, ARID5B, OR5M1, DUSP10, BNIP3L, IL21R, POT1, RHOBTB2, MUC17, LCE7A, IPO8, KCNH8, OR10H2, OR6C70, OR7G1, KCNK15, FNDC7, JHY, PHF6, NDUFAB1, AFF1, RNF113A, DYNC2I2, OAZ3,
PCDHGC5, CARMIL3, AVL9, SETD2, METTL14, GPX1, OR3A1, SNAPC4, PUM1, TAAR8, OR11H7, NUDT5, CDC123, PSME3, E2F2, GMPS, RIPOR3, OR7G3, MEIS1, SERPINB6, SPAM1, IGF2BP3, KRTAP13-3, BAAT, NSD3,
OR10Q1, RNF7, RSRC2, PIWIL4, SNIP1, FXR2, EDRF1, GTF3A, MRPL9, CSNK1G3, ARPC3, GBP4, IFNK, AGPS, SLC25A15, PRPF38A, GCM2, RAB38, DPP8, SPATA31F1, OR4C16, MYO1E, OR2C1, TSPAN32, KGD4,
SCN3A, UBE2U, RPL28, KLF8, DUS3L, ADAM20, AGL, TK2, CEACAM21, ATP2B1, CMSS1, POLRMT, VRK1, NDFIP2, TTC29, CLEC6A, ONECUT2, CCL21, LUC7L2, SCN9A, ZNF582, THRA, EVA1C, IPO11, ST20-MTHFS,
ZNF354A, MCF2L, LRRC66, RAB34, DNAJC5, RTL8C, NOM1, PRR23B, OR52R1, LMF1, DEGS1, ZNHIT3, MMP1, MEIKIN, CD300LF, RNASEH1, GAREM2, TBCC, FGF14, ANAPC5, ATG14, PAX4, A4GNT, PFKFB2, OR4C6,
OR52P1, CST9L, AMHR2, ERVFRD-1, CDC42EP1, PCYT1A, ISCU, SART3, CSF2RB, ATCAY, HLA-DRA, DYNLRB1, COPZ2, PSD4, RPS23, ADAM9, HSPA13, FREM3, SPATA17, ANKRD44, CARMIL1, TAF13, CDC6, SHROOM3, OR52E6,
BLTP2, CYP3A5, WDR18, TMEM192, OCRL, LRRIQ4, ABCA6, GPX8, ZC3H3, PRPSAP2, REG1B, PDS5B, THY1, ANTXRL, AGER, OR4X2, SKA1, SHH, RAD54L, APOF, PHLPP2, ZNF827, SLC38A1, PXDN, SPMIP3,
GRIPAP1, TCP10L, PLS3, TTF2, LYSMD3, CSMD2, AEBP2, MED17, TMEM143, AP1G1, SMOX, TMUB2, GRIN2D, RFTN2, TOMM22, FARS2, LYRM4, KIF2C, MLLT10, SOX6, CWH43, CCDC174, BCL2A1, PEF1, GBP2,
FYN, MAGEB18, PRP4K, ISL2, SLC39A3, CES2, BBS5, OR5AC2, ABCB1, AARS1, OR2AK2, EVX1, OR7A17, OGN, RPS15, ELANE, OR5T3, DRD3, AMIGO1, OR51M1, CCNI, MRPS17, ATP13A3, COL1A2, PPY,
RIC8B, DHX36, LPCAT1, OR10G6, TMX3, PDIA3, CATSPER2, OR5W2, KLK6, KAT2B, DRC2, ARHGEF10L, IMMP2L, PRR14, HROB, TM2D2, NID1, NELL1, LRTM1, NFAT5, EIF3CL, DDX19B, TCOF1, SLC25A2, TEX30,
DOHH, CIMAP2, ZC3H8, DUSP21, TAGLN, H2AB2, FANCI, PRODH2, TEX13D, AGA, CSTF3, DSG1, NSUN7, CXCR5, BTN3A3, ZNF362, DUSP28, PDE7B, NLRP9, OR10AD1, EFCAB7, MYRFL, RFX3, VN1R4, ELOVL3,
UPK3B, DHX58, SYTL2, RPLP2, ILK, OR4C45, C5, PTP4A1, NIPAL3, STPG1, OTUD4, PHF11, SNRNP70, MDM4, DHRS3, LYRM2, R3HDM2, PPP1R8, SLC25A38, ZBTB1, KBTBD12, ADSS2, DCPH1, HIF1A, CKLF,
CHTOP, RAB1A, KIFC2, TFE3, MTTP, KIAA0408, CKAP5, CYP4F2, ZNF32, L1TD1, TM9SF4, ACTC1, UBR3, MPC1L, MRPL40, TCAP, BCL7B, CFAP206, SCPEP1, KCNJ14, TNFSF15, SUPT20HL2, SEMA6A, PIK3CG, SETX,
SHMT1, ADAM22, AEN, DEFB132, GULP1, UGT3A2, MYH14, FXYD1, COLGALT2, CASP1, SLC35B2, CDH19, CHORDC1, POFUT3, IHO1, ZNF521, ZCCHC13, IZUMO2, PYCR3, P2RY14, EPHX1, FBLN2, BRMS1L, ATXN2, OR10G3,
VPS72, MARK1, STARD3NL, STC1, TIMP4, SIX6, CASP8, HSD17B6, DNAJC8, IL1B, MAP6, GOSR2, RALYL, PNO1, BTBD18, RGS18, MDC1, LTO1, FGL1, HDGF, OR10G2, USF1, NPHP1, BMAL1, MMUT,
LOC107987479, CHRAC1, PRPF19, LRRC43, NAA25, RPH3A, ATP6V1E2, RPL35, ZMAT2, SNX10, SAT2, TMEM276, ZFTRAF1, KMT2D, KIF13B, OR4D10, PNLDC1, OR4K15, OR5K2, TFPI2, SNAPC1, GGT6, OR56A3, ESRP1, VWA5B2,
PPP4R3C, OOSP1, ANKRD35, MAGEB2, MRPS10, PNKD, AGMAT, PTPRQ, CORO1A, ITGAV, OR51F1, NRL, SULT1C4, ASB2, OR5V1, LRTM3, SIRT1, OR6C1, TAS2R40, HSD17B14, TMA16, DENND4C, ACTR5, SLC7A11, OR4F29,
ELP3, ORM2, ADGRL3, OR9I1, MPEG1, SND1, NEURL4, TXNDC12, SEC24C, RSPH14, ITIH2, TFAP2B, DEPDC1, CACNA2D3, PKN3, IRF2BP1, CDH13, ST8SIA4, BTBD10, BOLA2B, INTS2, M1AP, PNKP, OR6C76, COQ3,
NUPR2, FAM90A19, DNLZ, NPRL3, UGGT1, MTHFD2, CRYBG3, EEF1AKMT4-ECE2, ERN1, ABCC2, RAD51AP2, PAX1, FBXO43, ARID3C, UGT2A1, ESR1, NLRP4, POM121, OR5A1, ARAF, NR2F2, RMP64, SLC22A13, SKA3, MRPL57,
TMEM140, IST1, RHOBTB1, FIG4, OR2H1, CD209, CD300C, PAPPA, S100A9, RCBTB1, ZNF282, EXOSC4, PDE6B, POTEF, NKD1, SERPINB1, LZTS1, OR2A14, KNTC1, PBLD, RAET1E, ARL6IP1, MRPS2, OR2W3, CPE,
HBQ1, ZFAND6, GEMIN6, TVP23C-CDRT4, BICRA, OR4C46, SPATA31G1, ZNF512, ADCY7, WDR75, CDK5RAP1, PLOD3, CD80, IMP4, NOL7, VMA22, SEBOX, ERICH5, GNPAT, FSAF1, SGCE, RTL1, RPS6KA3, ASNS, ZKSCAN8,
PDHX, POTEA, ZFX, APOB, TAGAP, ZMYND11, SMPD1, EAPP, GAA, RAB33B, IL31, NOP58, OR2A1, FAIM, BPNT1, ARPC1B, WIF1, CENPE, CYRIB, MOB1A, OR6C65, SLC35A1, CXXC1, BRDT, RFT1,
PMF1-BGLAP, KMO, OR5D14, ZP3, OR1N1, CAPZA1, MAPK10, LMAN1, LDLR, ZNF428, IRGM, PLCL2, CDC37, TAF1A, PPIL2, LIPI, MCL1, CHRNA9, TRIB2, SHROOM1, SLITRK1, IL22, PLA2G2A, CCDC57, MIURF,
RASL12, RIPK2, OR5M3, PTER, LINC02560, PBDC1, DNAH7, TENM1, PIK3C3, UPRT, ALKBH5, OR4E1, ACP6, PCDHA10, ATP5F1A, GRID2, UBTF, GIPR, CFAP144, UTP25, RBM41, CNGB3, PCDHA4, CSRP1, TM4SF19,
TMC2, NDUFS7, MCMBP, SGK3, MSRB2, RCAN1, LRIG2, ANKRD40, MFAP3L, VASH1, NRF1, CIROZ, TRAFD1, KLF17, ARHGAP12, INPP4A, RPS7, HLA-DMB, TMEM69, PIGG, PUS1, ZC4H2, EIF3D, FGF9, TCP1,
LEP, IFRD2, BCL2L14, GAPDH, ZCCHC10, DLC1, TAS2R13, UNG, CDCA7, FKBP9, SLC9B1, CKS2, KLRB1, RMND1, TNRC18, FBXO47, ZNF423, ECI1, RHBDF2, S1PR4, ACOT1, RDH16, H2BC13, ZC3HC1, ZNF510,
SPAG1, NARS1, TICAM1, KDM4D, CWC15, ANG, OSTF1, SELENOK, ABCC6, PMM2, PDPR, GDI2, NOP10, PTTG1, RPL6, PTDSS2, CYP27B1, TMEM191B, PCBD2, MRAP, VWA5A, MRPL11, RNASEH2C, TCEAL6, ACRV1,
OR5P3, ABTB3, ZPLD1, CCNT1, SPMIP11, TENM2, CATIP, CFAP44, MYBPC2, MTERF1, OCSTAMP, CDK19, OR5D3, HLF, PPP2R5A, OR10D3, SENP6, PHGDH, LIPT1, PDHB, COMMD3, CPA4, HRC, ODF2, JCHAIN,
PCDHB7, THSD4, OR56B2, OR8B3, CPA1, NUBP2, LINC02268, CD300E, SPATA46, YY1AP1, IFT74, ISOC2, ANKRD37, ISCA1, TAL1, CTNNA3, ZFP42, CDC25C, LMOD3, PARP6, S100G, CHERP, ZNF395, OR8B12, PIGM,
FGD5, TOX, GLT8D2, DHX34, DSTYK, RAPSN, OR9K2, KDELR2, FGF10, RPF2, TGFB3, ZNF558, MBD3L1, POLR1B, PRSS21, ALDH4A1, FLT4, PCDHB9, RXYLT1, TFEC, PPEF1, TIGD2, SCG3, MRFAP1L1, EIF1AD,
FCMR, XRRA1, UBE2D2, FAM151B, KBTBD6, ANKRD1, TPTE, UBA1, RBBP6, TOGARAM2, C1QTNF5, CCER2, ETV5, KDM5D, CLEC4C, CMTM6, ELAPOR1, CBX1, SOCS4, ZNF608, PMEPA1, IGSF8, PCCB, KLF12, HACD4,
BORCS7, TRERF1, ALS2CL, FAM156A, TMEM82, PPFIBP2, RBM15, DERA, OR6S1, SLAMF1, SRP68, TBX21, ATP8B4, PLPP1, SLC34A2, TMCC2, FLII, SLX1A, ADH7, BCL11B, GPRC6A, PCDHGB1, AGXT, ATP6V1F, GLIPR1,
OR10A2, TAF1D, DYNC2I1, TMEM186, ACAD10, PLPPR2, CDH17, OR5K4, KCNK10, IFT88, TRPC7, MED15, TMEM177, OR5AL1, CD36, F2RL2, LBP, KITLG, GID4, MCM10, ZNF248, LIPH, NUTF2, UCMA, OR51B6,
CREBZF, DHTKD1, FAM117A, MYT1L, FEM1C, OR6N2, ZNF511, GIMAP6, ADCK5, MTM1, A1CF, STK31, GPR156, DIMT1, RBMS2, FGFR4, OR5C1, SYP, FZR1, PDE4C, SMN1, SLFN12L, POSTN, PGM1, IKBKB,
POLR2K, NME6, TCIM, OR2W1, FAM171B, GLI2, BBC3, TCEA3, SSBP1, N4BP2, ZNF212, TSPAN31, HILPDA, PRRX1, DCAF17, NHSL2, ARHGDIG, RPL29, OTUD5, CD200R1, CADPS2, TRMT9B, TMEM18, ZNF628, DFFA,
BHMT, YWHAG, CNOT2, ITPKB, CCDC172, CHAMP1, DPEP2NB, OR56B4, IL10RB, NTRK3, ARF5, TRNT1, PBX1, NIN, FBXO38, AGR2, SLC35A5, MAP7D2, SYNGR1, EPHA7, TAF12, CCL27, OSR1, VAC14, DGUOK,
POLR1F, CEP72, CNTN6, CRADD, SSB, TAPBPL, MYCBP, DROSHA, RIOK2, IL7, IL2RA, EXTL2, PAN3, OR2D2, CCSER2, LOC112694756, AZIN2, MORF4L2, GIMAP5, ZMYND15, HEXIM2, CCDC81, RBM7, OR52N2, STAP1,
STK11IP, BCAS2, MTA3, ZNF207, FOXK1, NUDT9, CLDN10, TYRP1, PRSS57, CDH23, DKC1, CAND2, WDR59, SNX33, TCL1B, TFAP2D, MOB3A, ZFHX2, SAMSN1, FN1, AQP5, ZNF280B, RAB11A, SUSD6, SF3B5,
ASB5, KLRG1, COX17, PCDH10, FABP2, PPFIA1, CLRN1, MAPRE2, SHBG, CHGB, IL10, TXNL4A, CLSTN1, VDAC2, UTS2B, SLC9C2, SPRR3, TPST1, CCT8, MMP19, KLK5, VWC2, PCDHB16, TAS2R46, DYNLT2B,
PHB1, CSNK1G1, TRIP4, GNRH1, PYGL, DNAJC13, SMARCD2, TNP1, C1GALT1C1, SMNDC1, TMEM26, MPP3, CLDND1, TNFSF9, KAT6B, OR2T7, ACTBL2, TMEM100, ZNF771, CCDC70, MMGT1, PKHD1, SERPINI2, KBTBD2, OR11H6,
ZNF8, ATRNL1, FZD6, RAP1B, RNF125, AMTN, LRCH2, ATIC, MSANTD4, PYM1, PPARG, RABL6, CRYAB, OR8U1, MAGEC3, COL27A1, NT5C1B-RDH14, GALP, CHEK1, MED4, USP7, ATG3, UBL3, PPP1R12C, ASCL3,
CWF19L1, PGRMC1, UBA2, WDHD1, COL3A1, SLC9A8, DDX17, CCDC17, TMT1A, STX3, RPL5, AURKAIP1, ASXL1, CAMSAP3, KCTD4, NLK, RBM38, RSPH4A, MYOM3, HBA2, PCDHGC3, HERC4, ZC3H14, TMEM183A, CCN2,
CBX7, NUP153, CTAG1B, LTBP3, PSMD12, FBXO27, AK3, LMNA, TRMT10C, MRPS14, MINDY1, GPR26, GSDMC, ING4, LSP1, COMMD7, NABP1, GRM1, SPACA3, CDK2AP1, DNTT, EXPH5, PPP1R15B, VPS4B, H2BC4,
UQCC5, TRIM67, BICRAL, COG6, UNC5C, SYCP1, POLR3C, PPP2R2B, ABCC1, OMD, LGALS8, VPREB3, B3GNT5, GPR176, CYB5R1, WASL-DT, POLR2G, NCAPG, MAGEB6, TMEM128, CRLS1, PTPRC, TCF7L2, IFNG, CSMD3,
TMPRSS7, THRAP3, SLC22A16, GATAD1, RRS1, CFAP57, SCAMP2, USP14, GAL3ST3, MICA, ZBP1, CPA2, RBM12B, FOSL2, GLYATL3, FOXA1, CMPK2, TMEM45A, ZBTB7A, STOX1, AP1M1, EMID1, BUB1B, CT45A10, IZUMO4,
PRDX5, SLFN11, DYNLT1, SLC26A7, BRINP3, STRC, PIN4, LARP7, CXCL10, MEIS2, KCNAB1, FUZ, OR4C5, ITGB4, FBXL12, CABCOCO1, LPIN2, KIF4B, ERCC2, DIAPH1, BCORL1, TMEM220, LY6L, DSPP, ATP6V1B1,
TCP11X1, DHRS7B, HNRNPF, NEB, LZTR1, TESPA1, COQ2, ADH1B, FOXO1, SRP19, OR52A5, KRTAP3-3, AK9, TMCO4, FAM25G, ARSJ, FAM171A1, PIGK, SLCO4A1, SERINC1, TNFSF4, OGFR, PIP4P2, IDH3A, TRIM58,
MEIG1, PROS1, SLC25A36, PPID, SH3D19, MTOR, PRSS54, ZNF346, LRRC8D, RTP4, CNGA4, TSG101, OLFM3, CCDC112, ZNF780A, PNPO, WDR64, OR2V2, RRAD, BRIX1, KDM5B, STRADA, COL5A2, TRAF3IP2, KIF24,
NDUFA3, ACTL6B, IL18R1, IMPG2, DIO2, GMNN, ZHX2, SCN8A, ASMT, HYAL3, TRIM26, SFTA2, REPS1, IPO7, SLC32A1, TUBG2, TGIF2LY, ERCC6, NSUN5, HSPE1, GALR2, C4A, TANK, TMEM161A, TRIM13,
STEAP1B, NTS, TTC5, MAX, TOX4, GCNT1, ZNF475, AMELX, CIART, TMEM131, OR5I1, ADAMTS8, GALNT11, PARL, OR1S2, SLC4A7, OR5J2, CDKN2D, GPR19, KLHL28, KLHDC3, FSTL5, GAPVD1, MELK, ZNF383,
CCDC78, ATP8A2, DEK, ST6GAL1, CCZ1B, ZFP64, AP2M1, MED6, CD164, N4BP2L2, FHIP1A, SLC6A20, SNTB2, UQCC2, ZMYM5, PFDN5, COX6B1, MRPL1, THSD7A, OR5M11, ORAI2, ABCA8, NCAM2, GRPEL2, CEBPZ,
PCDHGA8, MAN1B1, SUPT20H, MTFR1, PSMB3, TEX11, CBR1, ARL2BP, UGT1A3, SLC6A4, ELL2, HSD17B13, POMP, TMED2, SAPCD2, OR56B1, RBM33-DT, TSPAN13, TFRC, CFHR1, CRYZ, SLC13A4, OR5K3, CCDC180, SRP54,
SPPL2A, UBTFL1, CAPN13, TPD52L2, LRRC20, WEE1, SFTPA2, RRP1B, PHKG1, SPMIP2, TXK, EBNA1BP2, PCDHA5, GLRB, SBNO2, MYB, FGD1, CD69, ARX, FAM107B, KLHL36, AP1G2, ATP6AP1, CACNA1E, AGTR2,
TP53RK, ERBIN, HLA-DRB5, PSIP1, SERPINB3, COX7B2, EMC2, OLFML1, GP2, TMEM232, TNFRSF14, HAUS1, SPAG16, OR6A2, TMSB10, NOL6, BSPH1, ZSCAN18, TUB, SETD1B, NANOS1, CSDE1, MREG, OLAH, FRMD4A,
CCDC141, GLMN, HIGD2A, TPRG1, EMCN, PEX19, IMMP1L, DNAAF6, MRPS35, WFDC13, ARMCX5, GPRASP1, FER1L5, SRPX2, TRIP12, BDH1, CISH, CLDN7, ERFE, NLRP14, SLC51B, C1D, PDGFRB, MYPN, MTMR4,
AIF1, SLC22A2, CUL5, ADGRG4, MPZ, SERPINA2, DDI1, CDC73, CHRM2, IFIT1B, HDHD3, TIGIT, MYEF2, HLA-DQB2, QRFPR, AASDH, MMP27, PSMB1, TBP, SAMD7, ATP6V1C1, FKBP6, MORC2, SLCO6A1, GRID2IP,
IL5, RAMAC, VAX1, TDO2, OR5B2, SMARCAL1, PLEKHA3, SLC15A2, PKIG, OR13C8, PEBP4, CTNND1, ERMARD, POLL, KLKB1, MRPL10, LRRC46, BCHE, SMIM10L2B, FAM236B, ZNF664, CCDC92, SV2B, NINJ2, TUFM,
IFT56, OR51V1, KIF5B, CPVL, ATXN1L, CD79A, ABHD14A, ABHD14B, OMG, CEL, SPRY2, TBC1D8B, SCIMP, IGF2BP1, H2AJ, CRISP3, TENT2, ZNF143, CYLC2, AAMDC, PZP, CREB3L3, RNF167, MRPL4, FGFR1OP2,
MAP3K8, PPAN-P2RY11, GPR52, HDAC1, PROSER3, HSPB6, SUMO1, RILPL2, EXD1, WDR62, GIMD1, CDH6, OR51Q1, DMRTA1, VXN, OR4L1, ADRM1, PSMD14, TRIM10, DEFB110, SP8, EBAG9, ZEB2, ADD3, FOXO4,
EIF4G1, EBF2, CHIT1, NME7, PJA2, OR8K5, FABP9, BARHL2, CTSS, TMEM156, RBM27, MRPL14, PABPC4L, SCCPDH, FBXO3, RER1, STAT5A, DDX18, LRRTM4, DNAJC12, FCER1A, FBXO15, MISP, FAM241A, CBFB,
PFKFB4, SCIN, CYTH4, CHL1, PGBD5, RNF216, CTNNBL1, OR6N1, PCDHGA5, HOXC6, KIF4A, SFXN4, CCN6, CTC1, SERPINE2, LY6G5C, SERPINB11, THAP1, INSRR, NAE1, CA7, TTC14, SLAIN1, GSTP1, CATSPER4,
CA2, RIMBP2, ANXA2, PFAS, CENPQ, LCMT1, MAGOHB, TMPRSS15, CD1D, OR6C75, AADACL3, RSPO3, ZBBX, TFEB, TSPYL4, CAGE1, RIOK1, OR10X1, SSBP3, PLA2G1B, ITGAD, GARIN1A, BSCL2, TAC3, ARHGEF38,
OTOL1, RAB3GAP2, VDR, NFKBIZ, GCNT3, OPRL1, SPMIP5, PCDHGA6, IL1RAPL2, ENO4, CLIC1, KCNJ16, IKZF2, CCDC50, AOC1, REG1A, NAIF1, ZNF345, FANCM, ECI2, CTSO, LILRB5, TNIP1, PROX1, DHRS2,
RNF19A, DENND1C, HYCC1, ELP2, OR8U3, FHIT, PABPN1, PRNP, PAQR5, RAI2, RAB23, DNASE2, MSANTD3, GANC, TMEM87A, CD40LG, COLGALT1, ENAM, FCHSD2, RORB, PCDHA3, PLP1, RNASE6, ASCL4, FAM170A,
LMO7, ZNF747, CCDC39, TEKT1, ACTR2, THEMIS, SLC22A8, DALRD3, SEC23IP, PTPN1, CCDC38, TULP4, HOXB13, KLHL8, MRPL13, ATP10B, ITPR3, COIL, SH3GL2, YPEL5, GIMAP1, C1S, SEPSECS, FYCO1, PMS1,
ORMDL1, LNX1, SHCBP1, NDC1, OR8D2, CAPN3, TBCA, PLEKHS1, HMMR, MGME1, SNX5, PABPC3, MTAP, CLXN, SNN, UBE2V2, MYADM, PRKCG, PYROXD1, SNX6, LHX6, SLC17A2, POLA1, POFUT2, GSTM1,
TIPRL, FLT3LG, GAP43, GZMK, TSGA13, SNX14, MITD1, MRPL30, POLR3A, DPCD, NHLH2, DNAJC17, ZFYVE19, NEK4, CBLN2, POM121L12, DYNLT2, WDR70, SPESP1, DAPP1, FAM177A1, XIAP, KLRD1, MAPKAP1, GPN3,
COPS8, PDE3A, COPA, AP3S2, WFIKKN1, KANSL1, UGT1A7, GFPT2, FANCA, IMPA2, GFPT1, CLEC2L, OR8A1, NAT8, APOC2, SLC25A11, GCLC, ALG13, UGT1A6, INTS13, CCDC107, PATE4, TBX22, MBD4, VCAM1,
ARHGAP6, RHOG, TJP2, CISD2, PDPN, DIPK1C, BRD8, KIF20A, GNAT2, ATP5MC2, PCDHGB7, OAZ1, CSTF2T, SIAH1, ALDH9A1, MBTPS2, PCDHGA1, CPLX4, HOXD4, HOXD3, PMP22, ST8SIA3, UNC13D, ANXA1, TACR1,
OR4C11, OR2A25, NUP98, PI4K2B, NIT2, FNBP4, PRKD2, FGF12, TARBP2, THOC5, SLC25A14, GIPC3, DEFB4B, CTRB1, NEK9, POF1B, GDPD4, TMEM134, MIA, GSTM3, DNM1L, NAMPT, FPGT-TNNI3K, LYPLAL1, ZZZ3,
FOXI3, OR2D3, LYST, PECR, TMEM169, TUBB, OR6X1, PCDHGB2, TEX15, TTPAL, MRPS11, HIKESHI, ESPL1, MRPS18B, MTPAP, PRDM6, CARD6, OAZ2, GTF2IRD2B, MCOLN2, NHERF4, TMEM102, RIPOR2, BPIFA3, NCR1,
DCUN1D1, METTL4, ATP6V1B2, EQTN, DNAJC4, EXOC1, LUM, FIGNL1, ZFAND1, SSR2, AKNAD1, LYL1, RBBP9, ROS1, OASL, PPP3R2, ZNF25, MED12, MARCHF5, GTPBP3, CGAS, NVL, YBEY, MACO1, CSRNP1,
GCM1, OR13A1, JAG1, ABRAXAS1, RP9, ARL10, AP3M1, GTF2IRD1, IFIT3, UBA5, ACAD11, COLEC12, METTL16, ADAM2, GLRA2, SYSRN, ZBTB12, PXMP2, FBXL8, PPCDC, EDEM3, TMEM273, FOXM1, RHNO1, IL17F,
KLHL13, CUL2, RGSL1, NPVF, RAD21, SLC66A2, SNF8, B3GNT7, PAK1IP1, NOPCHAP1, ESCO2, ATAD5, LGALS3, KLF1, TRAK2, STRADB, P4HA2, HDAC11, PTCH2, CCR1, ADGRF3, SRRT, CBARP, GLTPD2, IL17RD,
TLCD4, RSPH3, VIPAS39, POC1B, CFAP126, RBM8A, SLC44A2, GPLD1, ARL14EP, HSPA12A, DPPA4, ATP23, PSEN2, SLPI, CXCL3, SYCP2, PIKFYVE, OR5M9, MAP2K2, STX18, NUCB2, RFC2, DGKD, SMARCA4, NASP,
TCF23, TLR6, RNASE1, IL15, USP49, OCM, PCDHA9, RETN, IFI30, AIM2, VTA1, KLHDC2, EPHA3, ATOSA, FGGY, CFTR, NAALAD2, SFSWAP, G6PC3, POLR1D, ZNF692, CBX6, CD55, POLK, CPB1,
CHAF1B, MALSU1, PMCH, SH3BP5L, TCF25, NAPEPLD, UBOX5, FASTKD5, CCDC77, SPRED2, TJAP1, NMNAT2, CMTM2, ADH6, OXNAD1, CEP15, EIF2B3, TSPAN6, PGGHG, OOSP2, RUNX1, EMG1, IPCEF1, NR5A2, ASH2L,
EXTL1, TCL1A, RDM1, CDKL5, CNTNAP4, IL33, CPNE2, NUDCD2, ACTL7A, METTL8, MED24, EFCAB5, ANXA5, PCDHGA9, TTC23, KBTBD7, RPL15, TSPO, CYTIP, KRTAP5-2, ANKRD55, NLRP10, DEFB128, TTR, PXK,
MCAT, MFAP2, MFSD12, NCSTN, RNF39, FCGR2C, PNMA6F, KMT5C, ALDH7A1, ACTL10, ZC3H10, OTOGL, ACOT13, ADGRB3, ZNF800, PIGS, MYO1D, PTPN3, ONECUT1, ZIC1, PRRC2A, PPP2CB, SLC67A1, KASH5, FIGN,
CYP27A1, ELP4, OVCH2, VIT, THOC2, PLRG1, HSD17B12, PWWP3A, H1-3, DZIP1, OR9Q2, DZIP3, CIP2A, POU2F3, TTC1, FAM219B, MYO15A, COPS2, FRMPD4, LTF, MMD2, SPATA31H1, SRL, TRIM29, TIA1,
CCDC6, SPATA21, PDPK1, HGD, CNIH4, MYCN, SRFBP1, SCUBE3, CCDC188, OR5F1, AKAP14, BMP3, DDX20, TAFA1, CRISP2, RNASE10, PSPN, TREM2, GJE1, NR5A1, ARMCX1, SLF2, TRAM1L1, OR4K2, VWA3A,
PFKFB1, PRKCSH, MOCS1, EYA3, CMC1, BEX4, MALRD1, OXCT1, PICK1, POU6F2, GLT8D1, JOSD1, CEP135, OR2L13, ILDR1, SLC10A6, PSMA7, CATSPERE, DCTD, FDCSP, ZNF652, B3GALT2, SLC22A14, ADGRF4, SLC10A2,
GABRA2, TLL1, POMT1, TECRL, NRDC, KPNA3, SCRN2, ACADS, PCDHB12, FBLL1, CLEC10A, ALDH1A1, ZKSCAN1, DCN, ZNF436, SLC7A8, OR8G3, M6PR, CGNL1, TRIM2, LRRC63, RBPJ, COPB1, RNF133, RPTN,
CFAP299, CMBL, PLA2G2D, MGAT5, MED18, USP44, EVI2A, SEC14L5, TMEM209, RRP9, PCSK6, KRTAP3-1, SFMBT2, VEGFD, AURKB, FGB, FMO4, KPNA2, PPP1R10, RPAP2, FRRS1, ADM2, IL23R, IPO9, OR1N2,
SOX30, ANKRD22, SLC36A4, ASTE1, MCM3AP, CDK6, ONECUT3, TTC27, BRAF, GAB2, DDX1, STK24, NUP58, OR2A12, TCTN2, TRIM68, SPAG17, PLEKHM3, GOLT1A, SWT1, TRMT1L, RPAP3, ERAP1, EBPL, OR2T1,
RNF103, SLC9A7, OR52E4, UFSP2, CFAP96, SLC29A4, POLR1A, RBM34, RLIG1, PCDHGC4, PCDHGB5, CYP2J2, TUFT1, DLX3, MTCL3, RWDD2B, OR2Y1, CATSPERZ, CALB2, CCDC146, FAM3B, SLC24A4, CTPS1, NKRF, PRUNE1,
LMTK2, KISS1, UNC93B1, PLPPR3, TTC21B, ACER3, TSPAN8, BRSK1, NEUROD2, SPACA4, CLDN12, BCAS1, IKZF4, MBLAC1, SLC75A1, WWP1, TCEANC, APBA3, MRPL54, TCEAL1, WDR37, NEMP2, MRPL52, CORT, PACRGL,
HS6ST1, OSCP1, CDC14A, VNN1, MAT2B, CABS1, IL11RA, NOC2L, RIOX2, RNF6, SMIM30, CYP51A1, UQCRQ, GDF9, PSMC6, OR52E2, OLA1, TCAF2, PARP1, HMGCS1, ARHGAP17, COA4, GNG10, CCDC89, BPIFA1

Link: https://ncbi.nlm.nih.gov/gene/20847
